# RUNX2 (RUNX family transcription factor 2)

Organism: Homo sapiens
Source: ChEA3 tissue library, endocrine glands
Content: genes co-expressed with the factor in samples of this tissue

Co-expressed genes (299):
MICAL2 RAI14 POPDC3 HMGA1 ODAD2 IPO7 TWF1 KRT79 PHLDA1 TOX2 ACTBL2 RTTN CDCP1 TRAM2 INHBA E2F7 SIRPD CLIC4 BNIP3P4 FGF2 PATE1 ADGRL4 SLC35F2 PPP4R3C PATE3
HMGA1P1 PADI1 XPOT WNT5A CSNK2A1 APCDD1L RCC2 UGT1A9 LA16C-60H5.7 ZNF217 SLC4A7 RP11-25J3.2 PANX3 SLC1A5 HNRNPA1P49 KIF2C RP11-100E13.3 SMAD3 MKX PTPN14 GLIPR1 SYNJ2 ARSI NRIP1 CNBD1
RP11-1E11.2 FLNA FKBP10 SIRPB1 GPRIN1 THSD4 LOXL2 PLK2 EDIL3 IL1B DRD3 EIF2A ANKRD20A7P SPOCK1 NF1P2 RP11-59K5.1 OR8C1P GAPDH RCC1 MAP1B SPOCD1 ITCH UBA6 FLYWCH1P1 AL589743.1
MRC2 QSER1 RGS21 OR2H4P PPP1R18 ZNF101P2 RP11-460N11.2 CNTNAP1 ADAMTS6 HOXB9 WDFY1 PTBP3 FN1 NOC2L COL12A1 GTF2IP8 PMPCAP1 PDCD1LG2 RP1-290F12.3 DUXAP9 NXF2B OR2J2 PKM AC009133.23 HTR2C
LHFPL2 KCNMA1 DEPDC1 ELK3 VENTXP3 NEK6 UGT1A13P SOCS6 CD274 SACK1D ANKRD28 CTC-471F3.5 CDC25B MYO1E RP1-21O18.3 ZNF75BP DNAJB3P GMNC AGRN EGFR NETO1 GABRR1 RP4-576H24.2 RPLP0 HS3ST3A1
DCBLD2 NFYAP1 PRKDC RPS2 PLOD2 MTHFD2 USP24P1 DDX21 BMS1P22 OR8B8 NCKAP5 DESI2 AJAP1 TOP2A BDNF TRIO RP11-356I18.1 SEMA3C UGT1A8 RARS1 EXT1 UGT1A10 FAR2P1 AC243687.1 STX1A
FGF7P1 NXF2 ITGA3 RP11-275A14.1 KIF20A BNC1 UGT1A3 IGHV1OR15-6 MYOCD CCT4 ARL4C KPNB1 RP11-350E12.6 COL7A1 RP11-56B16.2 EVC AK5 NDC1 SP1 SNX18P5 TPBG EMC1 MAK16 ANKRD20A1 UBASH3B
OR51B4 RPL41P2 RP11-114F3.5 UGT1A5 RP11-566K19.8 GAPDHP33 ANKRD20A8P RP11-551G24.2 RACGAP1 CSE1L SNX18P9 IL24 ZNF281 ASPM OR2N1P ODF2 RP11-529K1.3 GRPR RGMB NUP98 EYA4 RPS3AP24 SPATA31C2 ZMYM1 RP11-566K19.11
PLCG1 CNGB3 GOLGA2P7 CD44 DVL1 UGT1A2P RP11-553L6.3 TMPO TGIF1 SNX18P4 AL109923.1 PLEC OSBPL8 CEP170 RP11-556O9.4 WFDC13 SRPK1 CATSPER1 RP11-578F21.2 HEATR1 URB2 OR51B5 CSNK1G3 TTK ANKRD33B
TGM2 ADAMTS5 ALPK2 RP4-576H24.4 WDR36 ARSJ AK4 SIRPG LYPD6 SAPCD2 ARB2BP ARCN1 CTSLP8 TNC LMNB1 CARS1 RP11-810K23.10 SHC1 LAMB3 RP11-278J20.2 RRAS2 EFL1 SLC20A1 BCAT1 CSAG2
KLHL17 SLC6A15 MKI67P1 NIBAN1 GOT2P1 FJX1 RP11-75A9.3 RP11-756P10.7 SPANXA1 SPANXA2 PADI3 OR51I1 CDH13 KDELR3 SACS RP11-460B17.1 LRP12 SLC7A11 RXFP2 RP11-598P20.3 CNOT6LP1 RP11-456J20.1 UCK2 RP11-805F19.4 IL33
RP11-168J18.6 POC1B-GALNT4 RP11-195B21.3 OR10D3 NT5E AC008522.1 TRIM37 CAD CTAG2 VMP1 LOX CRIPTOP5 CXADRP3 IARS1 ERCC6L WSCD1 ZFP69B GPR176 CXCL6 GFPT2 AC011290.5 LRFN4 LAMC1 RP11-564D11.3
